Immunoglobulin alpha Fc receptor (FCAR)
Therapeutic Target Database, discontinued target

Gene: FCAR
Synonyms: IgA Fc receptor; FCAR; CD89 antigen; CD89
Function: Binds to the fc region of immunoglobulins alpha. Mediates several functions including cytokine production.

Drugs by highest clinical status
Discontinued in Phase 1/2: MDX-214
